GTEx Kidney 20-29 vs 70-79
Homo sapiens, Enrichr library GTEx Aging Signatures 2021

Set type: genes differentially expressed between older and younger samples
Resource: https://gtexportal.org/

Up-regulated or higher (250):
LTF, RN7SL809P, REN, MIR4500HG, DPYS, GMNC, CYP4A11, NAPSB, SEC24AP1, LINC00239, USP32P2, CCL19, LCE1C, MGST1, LOC100288146, AZGP1, TMEM82, PSG4, SLC5A2, KLRC3, LOC105375267, MMP16, CCL4, PRAP1, PTPRO,
LINC01833, FCRL5, MCEMP1, GPRC6A, ACSM2B, TUBAL3, MME, GALNT5, FILNC1, P2RY10, C3, TRPM8, S100A12, PAH, TTC24, TRPC7, CLEC12A, C2, COMP, KCNA3, CD40LG, ICOS, CNTNAP5, SFTPC, TRAT1,
KLHDC7B, CPN2, SLC5A12, FAM151A, SLC6A20, HNF4A, FAM106A, KRTAP5-8, TINAG, LINC02365, CPA3, IFNG, CR2, CD177, CD69, NYX, KRTAP5-7, CLEC10A, HABP2, SIGLEC6, SLC17A1, TRPV5, TPSD1, KLK6, GRAP2,
CD79A, TBX21, C6, BIRC7, GDA, LINC01748, CCL20, RNF183, FCAMR, CXCL13, DDN, MMP23A, TPSB2, CFTR, SAA2, UNC5B-AS1, FRMD1, CYP4A22, HLA-DQB1-AS1, SLAMF7, MSLN, SLC10A2, LINC00494, SLC13A3, KLK7,
CDH9, PRODH2, UGT1A6, FABP1, TMEM179, CCL18, HECW1, MS4A1, CRP, CCL15, IGFN1, AKR1B10, SYT14, SALL3, AMPD1, MUC7, TNFRSF13B, NAT8, PLPPR5, MZB1, CHST13, PSG5, EDN2, NTNG1, UGT1A9,
FLJ16779, CD3G, AGR2, NKAIN4, TPSAB1, OR2T10, NPHS2, PKD2L1, PM20D1, FMO3, BMP5, DLGAP1-AS3, TM4SF5, XPNPEP2, CLEC4OP, CYP2C9, HHLA2, PAPPA2, ITK, LCN2, SIGLEC1, GZMH, UMODL1-AS1, C1QL1, C11orf86,
CYP4F3, C14orf180, PAK5, GRIA4, FCRL3, SLC17A4, MS4A2, HMX2, POSTN, FAM30A, GZMK, LOC107984761, KRT16, SLC36A2, PLA2G12B, RPL32P20, CCL16, FOXE3, SEZ6L2, TCN1, SLC13A1, BCORP1, LINC01060, SH2D1A, ENPP7,
MT1H, NMRK2, SLAMF6, GSTT3P, NPHS1, CD96, G6PC1, ANGPTL7, MOGAT3, SLC17A3, GPR174, BNIP5, MT1G, SLC47A2, BBOX1, SAA1, UGT1A1, ATP6V1G1P5, FCRL1, MYLK-AS2, CD1E, GJB2, SFTPB, LINC02212, FAM135B,
CRB2, SIGLEC10, MEGF11, LINC02524, VNN1, OLR1, TNFRSF17, IKZF3, LY9, LINC02535, APOH, PYHIN1, PCA3, LOC729654, RN7SKP22, CD3E, RNF186, REG1A, NXPH2, REG3G, CYP4F2, CD52, NMRAL2P, LINC02889, LINC02303,
AFM, LRRTM1, CLRN3, IGFBP1, LINC02294, JCHAIN, PLG, IL2, ASB10, SLC22A7, SLC22A6, ASB17, ZNF890P, PTCHD1, CCL23, FCRL2, LMX1B, SLC2A2, SLC22A8, DTHD1, GPS2P1, ABCA12, TEX11, PTPRQ, SLC6A19

Down-regulated or lower (250):
ABCA4, ABCG8, ACTG2, ACTL7B, ADAD2, ADGRF2P, ADGRF4, ADRB3, AGAP12P, AHSG, AKNAD1, AKR1C2, ARHGAP36, ATP2B3, BMS1P10, BMS1P7, BNIP3P22, BRDT, C16orf90, C3P1, C8B, C8orf34, C8orf34-AS1, CALCA, CALHM1,
CARTPT, CBLN2, CCDC144A, CCIN, CCK, CCNP, CDH18, CES1P1, CHAC1, CHGB, CHRNA3, CKM, CLCNKA, CLDN10-AS1, CLDN19, COL9A1, CPB2, CRHR1, CRIPTO, CUX2, CYP11B1, CYP26A1, CYP26C1, CYP3A43, DAZL,
DCD, DHH, DMBT1, DQX1, DYNLL2-DT, DYNLT5, EGF, ELAVL3, ELF5, ELFN1-AS1, ERVV-2, ESRRB, FAM215A, FAM230C, FAM43A, FAM43B, FOXA2, FUT9, GABRQ, GABRR1, GAD1, GADL1, GDF3, GLP2R, GP2,
GPR12, GREM2, GRID1-AS1, GRM1, GRP, GSG1, GSTM1, HCRTR1, HELT, HLA-DQA2, HMCN2, HNRNPMP1, HSPB7, HTR3D, IGF2-AS, IGSF9, INSM1, IZUMO2, KCNA1, KCNJ9, KLK11, KRT40, LETM1P1, LGALS7, LGR5,
LHX5, LINC00113, LINC00189, LINC00303, LINC00442, LINC00488, LINC00567, LINC00919, LINC01111, LINC01342, LINC01460, LINC01555, LINC01565, LINC01585, LINC01704, LINC01785, LINC01831, LINC01929, LINC01968, LINC01970, LINC01976, LINC02097, LINC02121, LINC02138, LINC02159,
LINC02172, LINC02360, LINC02436, LINC02560, LINC02714, LINC02817, LINC02922, LMO1, LOC100506444, LOC100653233, LOC101927495, LOC101927551, LOC101927845, LOC101928596, LOC101928682, LOC105374114, LOC105375115, LOC112267895, LOC400622, LOC643201, LOC644090, LOC651644, LOC729532, LOXHD1, LRRC52,
MAPK8IP1P1, MARK2P5, MELTF, MEPE, MIR137HG, MKRN3, MRPL23-AS1, MTCO1P28, MTRNR2L1, MYF6, MYH1, NDST1-AS1, NELL1, NHLH2, NMUR2, NOL4, NOS2P3, NOTUM, NTS, NTSR1, OLFM2, PADI2, PAGE4, PDCL3P6, PEX5L-AS2,
PHC2-AS1, PITX3, PLEKHG4B, PLSCR5, POPDC1-AS1, PPM1K-DT, PRDM16-DT, PRKAR1B-AS2, PRMT8, PROX1, PROX1-AS1, PRR18, RAD51AP2, RANBP3L, RAX, RDH8, RN7SL236P, RN7SL250P, RN7SL771P, RN7SL81P, RPL21P105, RPL21P12, RPL7P18, RPLP0P2, RUMY3,
SBK3, SCAND3-AS1, SEPTIN12, SIRLNT, SLC12A1, SLC14A1, SLC25A36P1, SLC32A1, SLC6A15, SLC7A10, SPATA3, SPATA31C2, SRRM4, ST8SIA2, SYCE1, SYT7, TAS2R64P, TDRD12, TEX14, TFAP2C, TFF2, THAP12P10, TIAM1-AS1, TMCO2, TMED11P,
TMEM132D, TMEM207, TMEM239, TMPRSS13, TNC, TOX4P1, TP53TG3D, TPH2, TTC6, TUBB8, UBQLN3, UICLM, ULBP1, UMOD, UNC13C, USP32P1, VHLL, VN1R12P, VWA3B, WASF1P1, WNT7B, XKR5, ZFP57, ZIC5, ZSWIM2
